SF767
Homo sapiens, Harmonizome dataset Achilles Cell Line Gene Essentiality Profiles

Human glioblastoma cell line. (BRENDA Tissue and Enzyme Source Ontology, BTO_0001557)

Set type: cell line
Association: gene-cell line associations by sensitivity of cell line to gene knockdown
Measurement: relative cell proliferation

Increased fitness (120):
ADHFE1, FBXO15, TAAR6, OXCT2, GJA1, TAS2R60, ADGRG5, RABL3, MUSK, ZNF32, LPAR3, HMGB2, RAB7A, IFNA1, HOXB8, ZNF426, UBE2F, CKLF-CMTM1, TAS1R1, OR4D11, SV2B, IFNA13, SULT2A1, EIF5A, TNFSF11,
NR1H2, IPMK, CAPSL, SGIP1, EIF5AL1, ZNF148, ANGPT2, SP1, MED4, ASRGL1, TMED7-TICAM2, COQ3, TPO, NPRL2, ECH1, UBE2F-SCLY, TWIST2, GUCY1B2, ZNF484, NFIB, SAFB, RABGGTA, ZNF267, MAN2B1, FPR3,
NR1H3, CPA2, CLASRP, CHID1, CLTA, AGAP6, ITGA7, CD7, CBX4, ZNF611, SOX5, IL2RA, ADAMTS3, NFATC2, ZNF423, SLC39A12, ZNF702P, LIPM, NDUFB8, FBXW7, SFSWAP, TMEM234, CNKSR2, TMEM14A, TICAM2,
GLT8D1, UBR1, CASR, ABLIM1, TPMT, CPAP, SLC9A2, DPYS, HNRNPR, DDX31, MGAT1, FAT4, RASSF3, STS, NPR2, MITF, DPP7, IL18R1, ZMAT2, USO1, BRAP, TOPORS, SLC39A10, ANKRD29, LPAR4,
CYP2A6, ECD, ADAMTS10, PTPA, PGD, MYB, KHSRP, PA2G4, PSAT1, CHD5, TUBA1A, SKA2, TRPS1, DHX36, SSTR1, CST2, APEX1, UBC, HMGCS2, FBXO34

Decreased fitness (116):
- ETV1 (ETS variant transcription factor 1)
- SSBP4 (single stranded DNA binding protein 4)
- P2RX2 (purinergic receptor P2X 2)
- PLXND1 (plexin D1)
- MAB21L2 (mab-21 like 2)
- THPO (thrombopoietin)
- PYCR2 (pyrroline-5-carboxylate reductase 2)
- CASP8AP2 (caspase 8 associated protein 2)
- CRADD (CARD and death domain containing adaptor protein)
- ALDH1A3 (aldehyde dehydrogenase 1 family member A3)
- CDH5 (cadherin 5)
- B3GAT3 (beta-1,3-glucuronyltransferase 3)
- UBE3A (ubiquitin protein ligase E3A)
- ATP5MC3 (ATP synthase membrane subunit c locus 3)
- DPM2 (dolichyl-phosphate mannosyltransferase subunit 2, regulatory)
- ABCC5 (ATP binding cassette subfamily C member 5)
- IQGAP1 (IQ motif containing GTPase activating protein 1)
- KIF20A (kinesin family member 20A)
- BTG2 (BTG anti-proliferation factor 2)
- ACAA1 (acetyl-CoA acyltransferase 1)
- CKM (creatine kinase, M-type)
- BACH1 (BTB domain and CNC homolog 1)
- NECAB2 (N-terminal EF-hand calcium binding protein 2)
- LTB (lymphotoxin beta)
- WDR18 (WD repeat domain 18)
- MMP28 (matrix metallopeptidase 28)
- ERCC8 (ERCC excision repair 8, CSA ubiquitin ligase complex subunit)
- DCTN4 (dynactin subunit 4)
- ZNF791 (zinc finger protein 791)
- IL4R (interleukin 4 receptor)
- UBAP2 (ubiquitin associated protein 2)
- PCDHA13 (protocadherin alpha 13)
- CXCL10 (C-X-C motif chemokine ligand 10)
- ATP6V1C2 (ATPase H+ transporting V1 subunit C2)
- RAB33A (RAB33A, member RAS oncogene family)
- RPP38 (ribonuclease P/MRP subunit p38)
- THRA (thyroid hormone receptor alpha)
- PARP10 (poly(ADP-ribose) polymerase family member 10)
- DHH (desert hedgehog signaling molecule)
- DOCK2 (dedicator of cytokinesis 2)
- MBOAT7 (membrane bound acylglycerophosphatidylinositol O-acyltransferase MBOAT7)
- HSD11B2 (hydroxysteroid 11-beta dehydrogenase 2)
- CES5A (carboxylesterase 5A)
- B3GAT2 (beta-1,3-glucuronyltransferase 2)
- UCK1 (uridine-cytidine kinase 1)
- PTENP1 (phosphatase and tensin homolog pseudogene 1)
- EFCAB3 (EF-hand calcium binding domain 3)
- OR2T12 (olfactory receptor family 2 subfamily T member 12)
- HLA-DRB5 (major histocompatibility complex, class II, DR beta 5)
- IL26 (interleukin 26)
- RASGRP3 (RAS guanyl releasing protein 3)
- BRMS1 (BRMS1 transcriptional repressor and anoikis regulator)
- GLUL (glutamate-ammonia ligase)
- TAS2R45 (taste 2 receptor member 45)
- TUBB2A (tubulin beta 2A class IIa)
- PDE6B (phosphodiesterase 6B)
- PPT2 (palmitoyl-protein thioesterase 2)
- ACCS (1-aminocyclopropane-1-carboxylate synthase homolog (inactive))
- PLXNC1 (plexin C1)
- CHST1 (carbohydrate sulfotransferase 1)
- IL1RAP (interleukin 1 receptor accessory protein)
- P2RY6 (pyrimidinergic receptor P2Y6)
- AGBL2 (AGBL carboxypeptidase 2)
- RBP5 (retinol binding protein 5)
- PRCC (proline rich mitotic checkpoint control factor)
- FFAR2 (free fatty acid receptor 2)
- KIR2DS2 (killer cell immunoglobulin like receptor, two Ig domains and short cytoplasmic tail 2)
- NT5C2 (5'-nucleotidase, cytosolic II)
- DPF2 (double PHD fingers 2)
- SCRT1 (scratch family transcriptional repressor 1)
- THRAP3 (thyroid hormone receptor associated protein 3)
- MASTL (microtubule associated serine/threonine kinase like)
- LRP3 (LDL receptor related protein 3)
- DLX3 (distal-less homeobox 3)
- AOC3 (amine oxidase copper containing 3)
- HIBADH (3-hydroxyisobutyrate dehydrogenase)
- HHEX (hematopoietically expressed homeobox)
- FLNB (filamin B)
- COPS8 (COP9 signalosome subunit 8)
- TSPO (translocator protein)
- RAPH1 (Ras association (RalGDS/AF-6) and pleckstrin homology domains 1)
- BHLHE22 (basic helix-loop-helix family member e22)
- CLCN1 (chloride voltage-gated channel 1)
- PGF (placental growth factor)
- MTM1 (myotubularin 1)
- SLC7A2 (solute carrier family 7 member 2)
- GALNS (galactosamine (N-acetyl)-6-sulfatase)
- EYS (EGF-like photoreceptor maintenance factor)
- ASL (argininosuccinate lyase)
- OLIG3 (oligodendrocyte transcription factor 3)
- IGFBP4 (insulin like growth factor binding protein 4)
- RALBP1 (ralA binding protein 1)
- UGT2B4 (UDP glucuronosyltransferase family 2 member B4)
- ZNF721 (zinc finger protein 721)
- NFATC3 (nuclear factor of activated T cells 3)
- CLDN8 (claudin 8)
- NELL1 (neural EGFL like 1)
- TMEM130 (transmembrane protein 130)
- P2RY8 (P2Y receptor family member 8)
- TBL3 (transducin beta like 3)
- CELSR1 (cadherin EGF LAG seven-pass G-type receptor 1)
- CNTFR (ciliary neurotrophic factor receptor)
- SQOR (sulfide quinone oxidoreductase)
- FAF1 (Fas associated factor 1)
- ERP44 (endoplasmic reticulum protein 44)
- SNRPE (small nuclear ribonucleoprotein polypeptide E)
- HSD11B1L (hydroxysteroid 11-beta dehydrogenase 1 like)
- SLC39A7 (solute carrier family 39 member 7)
- MFN1 (mitofusin 1)
- CNNM4 (cyclin and CBS domain divalent metal cation transport mediator 4)
- SYT3 (synaptotagmin 3)
- ABCB5 (ATP binding cassette subfamily B member 5)
- ICAM4 (intercellular adhesion molecule 4 (Landsteiner-Wiener blood group))
- HRK (harakiri, BCL2 interacting protein)
- SLC10A5 (solute carrier family 10 member 5)
- SERPINA4 (serpin family A member 4)
